microRNA set: slit diaphragm (GO:0036057)
Species: Homo sapiens
Database: miEAA, GO Annotations indirect mature

microRNAs (101):
- hsa-miR-3934-5p
- hsa-miR-1249-5p
- hsa-miR-640
- hsa-miR-6876-3p
- hsa-miR-545-5p
- hsa-miR-10a-3p
- hsa-miR-215-5p
- hsa-miR-1271-5p
- hsa-miR-136-3p
- hsa-miR-4778-5p
- hsa-miR-3677-3p
- hsa-miR-6880-5p
- hsa-miR-3605-3p
- hsa-miR-520d-5p
- hsa-miR-3064-5p
- hsa-miR-3165
- hsa-miR-4704-5p
- hsa-miR-449b-3p
- hsa-miR-506-5p
- hsa-miR-506-3p
- hsa-miR-186-5p
- hsa-miR-487a-3p
- hsa-miR-182-5p
- hsa-miR-4264
- hsa-miR-520h
- hsa-miR-6842-3p
- hsa-miR-199a-5p
- hsa-miR-6507-5p
- hsa-miR-4430
- hsa-miR-5195-3p
- hsa-miR-4492
- hsa-miR-6504-5p
- hsa-miR-5093
- hsa-miR-520g-3p
- hsa-miR-125b-5p
- hsa-miR-449b-5p
- hsa-miR-570-3p
- hsa-miR-6779-3p
- hsa-miR-5588-3p
- hsa-miR-192-5p
- hsa-miR-324-3p
- hsa-miR-4694-3p
- hsa-miR-4456
- hsa-miR-96-5p
- hsa-miR-655-3p
- hsa-miR-5589-5p
- hsa-miR-92a-3p
- hsa-miR-34c-5p
- hsa-miR-4446-3p
- hsa-miR-487b-3p
- hsa-miR-335-5p
- hsa-miR-4292
- hsa-miR-548au-3p
- hsa-miR-6790-3p
- hsa-miR-5787
- hsa-miR-3686
- hsa-miR-544a
- hsa-miR-671-5p
- hsa-miR-6828-5p
- hsa-miR-4308
- hsa-miR-125a-3p
- hsa-miR-509-3-5p
- hsa-miR-5001-5p
- hsa-miR-1825
- hsa-miR-3944-5p
- hsa-miR-124-3p
- hsa-miR-6791-5p
- hsa-miR-6821-3p
- hsa-miR-6079
- hsa-miR-4505
- hsa-miR-186-3p
- hsa-miR-6797-5p
- hsa-miR-4721
- hsa-miR-7847-3p
- hsa-miR-6778-3p
- hsa-miR-378a-5p
- hsa-miR-4797-3p
- hsa-miR-5047
- hsa-miR-1301-3p
- hsa-miR-3652
- hsa-miR-2114-5p
- hsa-miR-6515-5p
- hsa-miR-449a
- hsa-miR-26b-5p
- hsa-miR-626
- hsa-miR-3074-3p
- hsa-miR-3912-5p
- hsa-miR-524-5p
- hsa-miR-4660
- hsa-miR-764
- hsa-miR-145-5p
- hsa-miR-34a-5p
- hsa-miR-155-5p
- hsa-miR-134-5p
- hsa-miR-199b-5p
- hsa-miR-376a-3p
- hsa-miR-5690
- hsa-miR-762
- hsa-miR-8071
- hsa-miR-150-5p
- hsa-miR-4498
